UGT2A2 (Homo sapiens): relations recorded in curated interaction databases

UGT2A2 interacts with UGT2A3 (IntAct/BioGRID) [PMID 28514442, 33961781]; UGT2B15 (BioGRID) [PMID 33961781].